Set: Lymphocytes
Species: Homo sapiens
Database: Harmonizome dataset dbGAP Gene-Trait Associations
Set type: trait
Association: gene-trait associations curated from genetic association studies
Measurement: genetic association by data aggregation from genome-wide association and other genetic association studies

Genes (44):
SLC24A3, TRA, EHD4, FBXO11, EGFLAM, NEGR1, TCF12, UNC5C, PTPRD, ARSB, ZNF567, SGMS1, UNC13C, TUSC3, ADARB1, F13A1, GLIS3, NGFR, CFAP54, NEBL, PCDHGB4, PCDHGA6, PCDHGA1, PCDHGA2, PCDHGA8,
PCDHGA10, PCDHGA3, PCDHGC3, PCDHGC4, PCDHGC5, PCDHGB3, PCDHGA7, PCDHGA4, PCDHGB6, PCDHGB7, PCDHGB1, PCDHGB2, PCDHGA11, PCDHGA12, PCDHGB5, PCDHGA5, PCDHGA9, ABL1, MYO10
